atypical chronic myeloid leukemia, BCR-ABL1 negative
Rattus norvegicus, Rat Genome Database disease ontology annotations

A myelodysplastic myeloproliferative neoplasm characterized by the principal involvement of the neutrophil series with leukocytosis and multilineage dysplasia. The neoplastic cells do not have a Philadelphia chromosome or the BCR/ABL fusion gene.

Identifier: DOID:0060597
Synonyms: aCML; atypical chronic myeloid leukaemia; atypical chronic myeloid leukaemia BCR-ABL1 negative; atypical chronic myeloid leukemia; atypical CML; Ph1-negative myelogenous leukemia
Parent terms: is a myelodysplastic/myeloproliferative neoplasm; is a myeloid leukemia
Evidence codes: ISO sequence orthology

Genes annotated directly (4):
- Setbp1 (SET binding protein 1): ISO from CTD PMID:23222956
- Asxl1 (ASXL transcriptional regulator 1): ISO from ClinVar
- Runx1 (RUNX family transcription factor 1): ISO from ClinVar
- Fgfr1 (Fibroblast growth factor receptor 1): ISO PMID:15050920
